# 5-(4-phenoxyphenyl)-1H-pyrazole

Organism: Homo sapiens
Source: DSigDB
Evidence: ChEMBL activity

Targets (1):
- RAB9A (RAB9A, member RAS oncogene family): Potency 3162.3 nM
